Organism: Mus musculus (genes given as human orthologs)
Source: Harmonizome dataset MPO Gene-Phenotype Associations
Set type: phenotype
Association: gene-phenotype associations from phenotyping studies of knockout mice
Measurement: association by various assays depending on phenotype

Genes (57):
ABCD1, ABCD2, ABHD12, ACP2, ARSA, ARSG, ATP1A3, CD200, CD40LG, CD81, CERS6, CLCN7, CNTF, CSF1, CTSD, CX3CR1, DRD2, EN1, EPG5, ERCC2, ERCC6, ERCC8, GALC, GJC2, GRN,
HOXB8, HSD17B4, IDUA, IL18, IL34, IL4, IL4R, IL6, INS, KCNA5, LDLR, LRRK2, MFSD8, NDUFS4, NEU1, NPC1, NXNL1, OGG1, PLP1, PSAP, PSTPIP2, PTPN6, RHO, SCYL1, SPI1,
SPP1, SUMF1, TNFRSF1A, TNFRSF1B, TRIB2, TSPAN2, TYROBP

Gene set: abnormal microglial cell morphology
any structural anomaly of the small, migratory, phagocytic, interstitial cells derived from myeloid progenitor cells and found in the parenchyma of the central nervous system; microglia are scavengers, engulfing dead cells and other debris, and in Alzheimer's disease, microglia are found associated with dying nerve cells and amyloid plaques (Mammalian Phenotype Ontology, MP_0000136)
Link: http://www.informatics.jax.org/searches/Phat.cgi?id=MP:0000136
